microRNA set: Faslg
Species: Rattus norvegicus
Database: miEAA, miRTarBase mature

microRNAs (2):
rno-let-7i-5p rno-miR-21-5p
